Organism: Drosophila melanogaster
Source: FlyEnrichr library KEGG 2019
Set type: genes taking part in a curated pathway

Genes (21):
- CG3156 (uncharacterized protein)
- l(2)03659 (lethal (2) 03659)
- CG31213 (uncharacterized protein)
- MRP (Multidrug-Resistance like Protein 1)
- Mdr50 (Multi drug resistance 50)
- Abca3 (ATP binding cassette subfamily A member 3)
- CG42816 (uncharacterized protein)
- CG9270 (uncharacterized protein)
- CG31792 (uncharacterized protein)
- CG7627 (uncharacterized protein)
- Mdr49 (Multi drug resistance 49)
- Mdr65 (Multi drug resistance 65)
- CG1824 (uncharacterized protein)
- Mrp5 (Multidrug resistance protein 5)
- Hmt-1 (Heavy metal tolerance factor 1)
- Mrp4 (Multidrug resistance protein 4)
- Abcd3 (ATP binding cassette subfamily D member 3)
- CG7806 (uncharacterized protein)
- ABCB7 (ATP binding cassette subfamily B member 7)
- CG6052 (uncharacterized protein)
- CG10226 (uncharacterized protein)

Gene set: ABC transporters
